Organism: Homo sapiens
Source: Harmonizome dataset Roadmap Epigenomics Cell and Tissue DNA Methylation Profiles
Set type: cell type or tissue
Association: gene-cell type or tissue associations by differential methylation of gene across cell types and tissues
Measurement: DNA methylation by bisulfite sequencing, MeDIP-seq, or MRE-seq

High dna methylation (293):
CAND2, DOK6, SPDYE4, TANC1, C11orf65, ZNF250, C1QTNF7, LINC02716, CRCP, TNIK, GUSBP1, TLN2, N4BP2, LINC00330, ELMO2, NSD2, QTRT1, CEP41, ZNF615, UBE2F, SLC27A5, TSPAN8, RNF152, SOSTDC1, NEBL,
ALKBH1, ZNF658, GNG4, SNAP23, COQ8B, SCGN, SURF6, GNA11, FRG1, ZFPM2, MLF2, HGS, DNAJB6, NPRL3, RMST, PCDH15, VAV3-AS1, THAP7-AS1, TVP23C-CDRT4, ARID4B, ARHGEF11, EXTL3, ZNF8, ZBTB35, DRC8,
GLE1, BTBD2, CPXM1, CCDC60, RER1, ARHGAP32, CLNK, FARS2, RIMBP3, DDI2, TMC3, FBXL13, DIRC3, SAMD4A, SYT17, PCCA, MIR3653, MYOM2, POLE, ECSIT, BBS5, KRT36, HS6ST3, KLHL3, ESR2,
FLRT1, FLJ16171, KLHL36, PTPRK, DLAT, FTMT, QRICH1, SLC25A24, TOP3A, PCGF3, PRPF8, HSDL2, TBL1XR1, PIGS, B4GALNT3, ACTN2, ATP9B, PRSS42P, PZP, MIR924HG, FBN2, VPS13B, SELENOO, MIR548AI, DNAJC1,
BUD13, INVS, C1QTNF2, JRK, CYP20A1, ARHGAP1, TMEM132C, WDR59, LOC340357, TRPV1, FOXJ2, CNOT2, GUSB, EPS15L1, MC5R, UHMK1, TUBA1A, NKAIN4, PTPRG, MAGEA12, UQCRH, TUSC3, CTNNA3, LDAH, ZBED4,
GRHL1, POLD1, SLIT2, GTF3A, STAMBPL1, PNPLA1, LINC00607, CSAG4, LRP4, CNBD1, CHN1, KRT26, GABARAPL1, HHIP, STARD9, MSH5-SAPCD1, STAU2, LSM7, PIN1P1, LRRC7, CNTN2, ZNF546, CTTN, ZYG11B, PRORP,
CHM, TRIM35, ABHD12, LINC00681, NDST2, STK33, SYPL1, CGB8, NQO1, PSMD1, LRP6, IGHE, YBX3, MAGEB3, RGPD4, KCNH8, SDHAP2, ANKLE2, SLC30A9, TSTD2, IGHD, ACTA2, FAM66B, TBCE, LHFPL6,
SDR9C7, ROBO1, AIDA, BROX, NKAIN2, ZC3H4, JAZF1, PTN, HCFC1, FAM53C, PRR14L, ANKRD55, ALDH2, CLRN1-AS1, COMMD5, SLC25A21, TRIML2, COL6A1, CELA2B, SNAPC4, CSRP1, DYNC2I2, TTLL2, CDCA7L, COL21A1,
IGHG1, PTPRJ, HHIPL2, SFMBT1, DIAPH1, DDX52, UNC13A, WAC, NENF, TMEM183A, TRMT10A, EMC10, ADAT1, TNNI1, CDKN2D, CAPN10, NAALAD2, ZNF143, PLCG1, TPD52L2, ICA1, GOLGA2, CRACD, TAOK1, PRPF6,
THRB, NAA80, BTBD1, FAXC, CALCOCO2, AP1M2, GPC5, GIMAP4, DNM3, LINC00689, ZNF257, METTL5, GRAP2, LONP1, NEK2, OFCC1, HYAL3, TEX264, LATS1, TNNI2, CLPTM1L, RUFY3, RPS28, RNF40, OXR1,
TRIM26, PSMD6, SLC13A4, ENTPD4, NDUFB4, RNF19A, SAMHD1, PTAFR, TSPOAP1, PLAC1, TRIM24, FMN1, PAQR8, LCP1, ACER3, ELK2AP, YARS1, CMYA5, RC3H1, ANKRD30BP2, ZMYND11, USF3, UCP2, CNDP1, GAL3ST3,
CNTN4, ZNF205, LRRIQ4, PLD5, LPAL2, WDR6, RIN3, RDX, CHRNA6, HELZ, LINC03041, ADORA2A-AS1, PRTG, NDUFAF2, TRIM17, KDM6A, LDAF1, SNRNP40

Low dna methylation (634):
DZIP1, FBXW4, CASQ2, NRG2, SNRNP48, SURF2, RACK1, PDPN, UBXN1, NT5C3A, SOST, MAN1A1, POP7, CD248, ZNF354A, RNF220, ZNF114, CPSF7, GNG7, LYPD6B, SKIL, LRRC28, ACVRL1, DYNC1I1, SEC13,
CYP24A1, ABCC13, SLC67A1, GPCPD1, UBE2E2, TRABD2A, SUMO2, TMEM218, FDX1, SLC30A3, H19, ZNF160, KRABD5, CXCL12, FOXF1, PIM1, RAMP2, RANBP17, PIGX, C2CD4B, ESPN, PHOSPHO1, LRRC61, ZNF177, MAP3K7,
DEK, SRRM4, RTN4RL1, LINC02872, PPP4R1, RPL39L, ALPG, UMODL1, SMG6, UBFD1, LOC400794, MIR548AA2, MIR548D2, ZBTB12, HDIP1, YTHDC1, GPR176, PAX4, FXR2, CCND1, SHBG, GORASP1, ZNF502, OPN3, MEGF11,
SYNPO, VPS9D1, LINC00870, AKR1C3, SLC37A1, PID1, RSF1, ZNF252P-AS1, CELF1, GIPC1, CCDC39, ITPRIPL2, TRABD2B, YWHAH-AS1, YWHAH, FANCC, GCK, TOR4A, TFAP2B, WRN, CCDC17, TTC12, CRIM1, NR2F6, PAFAH1B3,
KCNE4, WNT10B, DNAJB14, RANBP3, TMEM114, CREM, SEZ6, DLGAP2, ENSA, LMLN, PHYHIPL, CLCF1, SH3RF3-AS1, DLX6-AS1, RPL36, RSPO3, ATP9A, PRR5-ARHGAP8, UPK3B, KCNQ1, MIR574, USP9X, PRADC1, UBOX5, FAM170B-AS1,
ABHD14A-ACY1, SEL1L2, S1PR2, PHTF1, LINC00311, CD82, COL23A1, EIF4B, ARHGDIG, ACTL7B, IL15RA, GATA5, COL27A1, CHRDL2, ATXN8OS, C16orf82, MIR548AE2, CAST, MIR3183, LRMDA, SLC25A20, NDUFS1, SPPL2A, PRDM11, UBOX5-AS1,
ZFAND5, SLC60A1, FEZF1, ZFAND2B, TH, MRO, MTHFD2L, ITGA9, FA2H, POU2F1, CDH15, BHMT2, CYGB, NOVA2, MACROD1, DARS2, GNS, JSRP1, SLC2A9, ZBED3-AS1, NUP62CL, GJC2, FABP6, EIF4G2, FAHD1,
MIR3960, VSTM4, SLC39A14, AQP11, RIMBP3C, SMURF2, CCDC144CP, CCDC8, IFRD1, CCDC197, ZFP28, CES1, ATP6V0A2, MFSD6, KPNA1, FAM163A, SLC30A5, UBXN10, UCK1, SRSF4, UTY, SLC16A3, CELF5, NEFL, DNAI1,
CELSR3, KRT39, PAICS, LRRC15, RAP1GAP2, MIR596, CCN1, HMBOX1, MYORG, NUDT19, ARG2, PHC1, RAD23B, SUFU, OTX2-AS1, FAM89A, RRM2, RNF207, LVRN, PLCL1, LAMC1, TGFA, GPD1L, RBP4, MOGAT1,
CRYBG1, STX11, KASH5, DPM2, IL22RA1, MARCHF9, TYMS, OAF, UBE2M, SIRAL2, LYRM9, PLEKHO1, ADGRE1, ZNF415, EXOC3L2, TFAP4, EPHB2, CIMAP2, TERC, EFCC1, TDH, TEX26-AS1, PABPC4L, SCGB3A1, SACK1H,
SH2D4A, A1BG-AS1, ADAM23, CRNDE, EXD3, GDNF-AS1, ASCL2, IRS1, FFAR4, STMN1, FBXO45, HOOK1, SESN1, NGFR, PXDN, NCR3LG1, LOC647323, SP7, GUCY2D, LOC646938, COL6A5, STAT5A, DSCAML1, NTNG1, EFNA3,
NECTIN4, SESTD1, ENAH, PSMB2, ANKRD20A9P, SPON2, FIBCD1, MAP1B, GLP2R, NAP1L1, NDRG1, PDRG1, SPATA7, CCDC68, ISYNA1, RHOBTB3, KIF2A, MAPT, GRAMD4, ZNF473CR, FAM167A, H3C3, ZNF831, SBSPON, ABCA4,
PDIA4, RAB12, PRDM16, ATG2B, GSKIP, TRIR, MMEL1, CKLF, TMEM72, RCAN2, STAG3L1, MARCKS, ZEB2, ANKRD46, C1QTNF4, ZCCHC4, GGN, CDH23, WNT10A, RBM24, CTU1, TMEM61, RECQL, LINC02875, CLDN14,
CYBRD1, S100A11, TNFRSF13C, LEP, FAM170B, DNAJB8, CNR1, CTRB2, SCYL2, DEPDC4, ABHD14B, MEDAG, C1QTNF1, LLPH, KCTD10, SRSF6, TNFRSF18, C2orf72, KLHL35, PDE6B, MPC2, DCAF6, SYT14, MYO1E, ARHGEF16,
TRIP10, SLC6A13, CCK, AGPAT1, R3HDM4, MRTFB, AP3B2, TMA7, LOC100130238, HS3ST1, CENPB, MYCNOS, GLRB, MINDY3, CHD7, GPR25, MFSD11, HHIP-AS1, PURB, TFAP2E, PDIA6, HAR1A, LINC00235, LOC653160, MARCKSL1,
MRPL41, SSPOP, THOC7, HMGA1P7, NHERF2, CHGA, ALOX5AP, PRDX6, SLC4A8, ADRB1, NDUFA2, NXT1, DDX55, ZFX-AS1, NIPAL2, MRPL23, LOC285819, PADI1, SRXN1, FSD1, RASL10A, RADIL, KCNS2, GNG5, KCNJ6,
DSC2, SCUBE1, RASGRP1, ZNF790, CLIC3, RAB19, DRD5, TIFA, NHLH2, CD320, CCM2L, TMEM260, LOC286059, BYSL, C22orf39, PIP4K2A, TMEM229B, ROBO4, TSPYL5, LARP6, HOXA5, MCC, BMP8A, SETD4, RMDN3,
ADPRH, CGRRF1, ZSCAN32, RAD51C, PIWIL1, ZNF253, VPS13A, AMIGO3, ARHGEF25, RRAS, NEU2, DUOXA2, GAL3ST1, KDM2B, TUSC1, LOC90784, ADRA2A, BPIFB3, VGLL2, CLEC2L, SHCBP1L, HASPIN, ANKRD9, CCDC50, ARHGAP27,
HMGN2P46, SLC30A4, MRPL54, TRIP6, BMPR1B, DRC3, CYTH1, DPP7, OSGIN2, MIR210HG, MIR210, MFAP4, UBE2D1, S100A10, TOM1L2, SMIM8, HTR3A, CACNA2D4, STC2, CFAP300, LOC648987, LARGE2, ASPSCR1, SLC5A11, PPP4R2,
UBL3, DUSP28, SLC35F1, INF2, SLC35G1, GAS6-AS1, CHADL, LILRB3, ZNF835, SEMA3F, CALD1, PROX1, NACAD, LOC388692, NDST3, CALHM3, OGFOD1, ATP8B3, LINC00163, FAIM, IL21R-AS1, IGF2, PACSIN2, DCUN1D1, THAP10,
OFD1, TNNC2, GFRA3, EIF4G3, SRSF2, POLR1B, CCDC112, SCARB1, DSP, HES5, CD247, ZSCAN5B, UTS2B, TLE6, WSB1, LINC00544, SCARF1, RASL12, COL9A3, NPHS2, MAG, WWOX, LOC646999, TMEM50B, ALOX5,
SMIM45, LCN1, HEBP2, NFIC, FGD5-AS1, BHLHE23, GABBR1, CEP89, NUPR1, NHLH1, ABHD12B, AP1S3, FBLN1, TMBIM4, KIF17, ZBTB26, PHYHIP, IFNL2, ADCK1, TENM2, C1QL1, DYDC1, CHL1, GTF2H4, RTKN2,
FXYD1, GUCA1A, SIGLEC15, XRN1, CD58, ZSCAN1, C8orf48, RGS6, LOC100507156, KLHDC4, SLC44A3, LOC256880, FNDC1, ST3GAL4, C1RL-AS1, ZNF837, GMCL2, NAMA, MST1L, MIR3678, PROSER2-AS1, VWF, COX7A1, FANCE, SLCO4A1,
DDHD2, AJAP1, KLC2, ZPBP2, LINC00029, ATMIN, LRP2, CBLN2, HPN, TAPBPL, LOC100288911, SSNA1, SSTR3, SPSB4, CRHBP, LOC100506100, P2RX2, B3GALNT1, CRYBB1, PLEKHM1, PHOX2A, ESPNP, RARRES2, TLX1NB, TBC1D12,
BEND6, FCGBP, BATF3, KPNA4, MICA, GRAP, UBXN2B, ELN, TBC1D20, SHOC1, SNX29, CRTC1, CHD4, INPP1, PALD1, LGALS3, ILDR2, ANKRD52, LOC100506172, LHX6, LAMA3, AURKB, KDM4B, DAO, TRPM5,
MAP3K20, TSG101, CARD9, RNASEH2B-AS1, RNASEH2B, BLK, SST, LRRC52, LOC646719

Gene set: Fetal Lung
